Cell type: Natural killer cell, Colorectum, Colorectal Cancer
Species: Homo sapiens
Database: CellMarker 2.0
Cell Ontology: CL:0000623
Papers: Integrating single-cell datasets with ambiguous batch information by incorporating molecular network features. Briefings in bioinformatics 2021 (PMID 34553223)
Tissue: Colorectum
Condition: Colorectal Cancer

Marker genes (1):
- NKG7 (natural killer cell granule protein 7): experiment (PMID 34553223)
